GO term: alanine transport
Species: Xenopus tropicalis
Database: Gene Ontology annotations
Description: The directed movement of alanine, 2-aminopropanoic acid, into, out of or within a cell, or between cells, by means of some agent such as a transporter or pore.
Identifier: GO:0032328
Parent terms: is a neutral amino acid transport; is a carboxylic acid transport; is a nitrogen compound transport
Child terms with annotated genes: L-alanine transport (3); D-alanine transmembrane transport (1)
Aspect: biological process
Evidence codes: IBA biological aspect of ancestor; ISS sequence or structural similarity

Genes annotated directly (2):
- slc38a2 (solute carrier family 38 member 2): acts upstream of or within, ISS
- slc6a17 (solute carrier family 6 member 17): involved in, IBA

Further genes annotated to more specific terms (4):
- slc36a1 (solute carrier family 36 (proton/amino acid symporter), member 1)
- slc36a4 (solute carrier family 36 (proton/amino acid symporter), member 4)
- slc3a2 (solute carrier family 3 (amino acid transporter heavy chain), member 2)
- slc7a10 (solute carrier family 7 (neutral amino acid transporter light chain, asc system), member 10)
